JSRP1 (Homo sapiens): relations recorded in MSigDB transcription factor motif sets

JSRP1 has its expression controlled by MEF2A; MYOD1; TCF3.